hair follicle maturation
Rattus norvegicus, Gene Ontology annotations

A developmental process, independent of morphogenetic (shape) change, that is required for a hair follicle to attain its fully functional state.

Identifier: GO:0048820
Parent terms: is a hair cycle process; is a anatomical structure maturation; part of hair follicle development
Aspect: biological process
Evidence codes: IEP expression pattern; ISO sequence orthology

Genes annotated directly (3):
- Cdh3 (cadherin 3): involved in, ISO
- Dspp (dentin sialophosphoprotein): involved in, IEP PMID:21908176
- Nsun2 (NOP2/Sun RNA methyltransferase 2): acts upstream of or within, ISO | involved in, ISO

Genes annotated directly: acts upstream of or within, ISO (6):
Ercc2 Myo5a Nf1 Nom1 Rbpj Trpc4ap
